# PORCN

Organism: Homo sapiens
Source: miEAA, miRTarBase mature

microRNAs (12):
hsa-miR-8070 hsa-miR-6818-5p hsa-miR-147a hsa-miR-6867-5p hsa-miR-6134 hsa-miR-7854-3p hsa-miR-124-3p hsa-miR-3650 hsa-miR-2113 hsa-miR-5010-3p hsa-miR-4455 hsa-miR-574-5p
